Organism: Drosophila melanogaster
Source: Alliance of Genome Resources curated wild-type expression

Genes expressed here (308):
- Acf (ATP-dependent chromatin assembly factor large subunit): (embryonic stage 10, RNA in situ); (embryonic stage 9, RNA in situ)
- Adf1: (embryonic stage 9, RNA in situ); (embryonic stage 10, RNA in situ)
- Ance: (embryonic stage 10, RNA in situ); (embryonic stage 9, RNA in situ)
- apt: (embryonic stage 9, RNA in situ); (embryonic stage 9, RNA in situ) PMID:10072779; 2 more
- atl: (embryonic stage 9, RNA in situ); (embryonic stage 10, RNA in situ)
- ATP6AP2: (embryonic stage 9, RNA in situ); (embryonic stage 10, RNA in situ)
- ATPsynF: (embryonic stage 10, RNA in situ); (embryonic stage 9, RNA in situ)
- bab2: (embryonic stage 10, RNA in situ); (embryonic stage 9, RNA in situ)
- babos: (embryonic stage 9, RNA in situ); (embryonic stage 10, RNA in situ)
- bap: (embryonic stage 11, RNA in situ) PMID:20018403
- Bap60: (embryonic stage 9, RNA in situ); (embryonic stage 10, RNA in situ)
- bbg: (embryonic stage 10, RNA in situ); (embryonic stage 8, immunohistochemistry) PMID:16423565; 4 more
- beta-Spec: (embryonic stage 10, RNA in situ) PMID:7925008
- Bin1: (embryonic stage 10, RNA in situ); (embryonic stage 9, RNA in situ)
- Blimp-1: (embryonic stage 9, RNA in situ); (embryonic stage 10, RNA in situ)
- bnb: (embryonic stage 9, RNA in situ); (embryonic stage 10, RNA in situ)
- boi: (embryonic stage 10, RNA in situ); (embryonic stage 9, RNA in situ)
- bora: (embryonic stage 9, RNA in situ); (embryonic stage 10, RNA in situ)
- bou: (embryonic stage 10, RNA in situ); (embryonic stage 9, RNA in situ)
- bowl (brother of odd with entrails limited): (embryonic stage 9, RNA in situ); (embryonic stage 10, RNA in situ)
- Bsg: (embryonic stage 9, RNA in situ); (embryonic stage 10, RNA in situ)
- bsk: (embryonic stage 9, RNA in situ); (embryonic stage 10, RNA in situ)
- Btk (Bruton tyrosine kinase): (embryonic stage 10, RNA in situ); (embryonic stage 9, RNA in situ)
- btsz: (embryonic stage 9, RNA in situ); (embryonic stage 10, RNA in situ)
- Bub3: (embryonic stage 9, RNA in situ); (embryonic stage 10, RNA in situ)
- bun: (embryonic stage 9, RNA in situ); (embryonic stage 10, RNA in situ)
- byn: (embryonic stage 10, RNA in situ); (embryonic stage 9, RNA in situ)
- bys: (embryonic stage 9, RNA in situ); (embryonic stage 10, RNA in situ)
- cad: (embryonic stage 10, RNA in situ); (embryonic stage 15, RNA in situ) PMID:16453641; 9 more
- CalpA (Calpain-A): (embryonic stage 9, RNA in situ); (embryonic stage 10, RNA in situ)
- Cam: (embryonic stage 9, RNA in situ); (embryonic stage 10, RNA in situ)
- caps: (embryonic stage 13, in situ reporter) PMID:28305845; (embryonic stage 17, in situ reporter) PMID:28305845; 6 more
- Cat: (embryonic stage 10, RNA in situ); (embryonic stage 9, RNA in situ)
- cathD: (embryonic stage 9, RNA in situ); (embryonic stage 10, RNA in situ)
- CCT4: (embryonic stage 9, RNA in situ); (embryonic stage 10, RNA in situ)
- CD98hc: (embryonic stage 9, RNA in situ); (embryonic stage 10, RNA in situ)
- CG10903: (embryonic stage 9, RNA in situ); (embryonic stage 10, RNA in situ)
- CG11076: (embryonic stage 9, RNA in situ); (embryonic stage 10, RNA in situ)
- CG11267 (uncharacterized protein): (embryonic stage 10, RNA in situ); (embryonic stage 9, RNA in situ)
- CG11380: (embryonic stage 9, RNA in situ); (embryonic stage 10, RNA in situ)
- CG11583: (embryonic stage 9, RNA in situ); (embryonic stage 10, RNA in situ)
- CG11857: (embryonic stage 9, RNA in situ); (embryonic stage 10, RNA in situ)
- CG12576: (embryonic stage 9, RNA in situ); (embryonic stage 10, RNA in situ)
- CG12592: (embryonic stage 10, RNA in situ); (embryonic stage 9, RNA in situ)
- CG1273 (uncharacterized protein): (embryonic stage 9, RNA in situ); (embryonic stage 10, RNA in situ)
- CG13185: (embryonic stage 10, RNA in situ); (embryonic stage 9, RNA in situ)
- CG13300: (embryonic stage 9, RNA in situ); (embryonic stage 10, RNA in situ)
- CG1371: (embryonic stage 9, RNA in situ); (embryonic stage 10, RNA in situ)
- CG14414: (embryonic stage 9, RNA in situ); (embryonic stage 10, RNA in situ)
- CG14427 (uncharacterized protein): (embryonic stage 10, RNA in situ); (embryonic stage 9, RNA in situ)
- CG1463: (embryonic stage 9, RNA in situ); (embryonic stage 10, RNA in situ)
- CG14722: (embryonic stage 9, RNA in situ); (embryonic stage 10, RNA in situ)
- CG14805: (embryonic stage 9, RNA in situ); (embryonic stage 10, RNA in situ)
- CG1529 (uncharacterized protein): (embryonic stage 10, RNA in situ); (embryonic stage 9, RNA in situ)
- CG1598: (embryonic stage 10, RNA in situ); (embryonic stage 9, RNA in situ)
- CG16953: (embryonic stage 10, RNA in situ); (embryonic stage 9, RNA in situ)
- CG18273: (embryonic stage 9, RNA in situ); (embryonic stage 10, RNA in situ)
- CG30349: (embryonic stage 9, RNA in situ); (embryonic stage 10, RNA in situ)
- CG31121: (embryonic stage 9, RNA in situ); (embryonic stage 10, RNA in situ)
- CG31871: (embryonic stage 10, RNA in situ); (embryonic stage 9, RNA in situ)
- CG32276: (embryonic stage 10, RNA in situ); (embryonic stage 9, RNA in situ)
- CG32409: (embryonic stage 10, RNA in situ); (embryonic stage 9, RNA in situ)
- CG42232: (embryonic stage 9, RNA in situ); (embryonic stage 10, RNA in situ)
- CG42724: (embryonic stage 10, RNA in situ); (embryonic stage 9, RNA in situ)
- CG43693: (embryonic stage 9, RNA in situ); (embryonic stage 10, RNA in situ)
- CG4455: (embryonic stage 10, RNA in situ); (embryonic stage 9, RNA in situ)
- CG45263: (embryonic stage 9, RNA in situ); (embryonic stage 10, RNA in situ)
- CG4679: (embryonic stage 10, RNA in situ); (embryonic stage 9, RNA in situ)
- CG4951: (embryonic stage 10, RNA in situ); (embryonic stage 9, RNA in situ)
- CG5002: (embryonic stage 9, RNA in situ); (embryonic stage 10, RNA in situ)
- CG5021: (embryonic stage 9, RNA in situ); (embryonic stage 10, RNA in situ)
- CG5033: (embryonic stage 9, RNA in situ); (embryonic stage 10, RNA in situ)
- CG5114: (embryonic stage 10, RNA in situ); (embryonic stage 9, RNA in situ)
- CG5800 (uncharacterized protein): (embryonic stage 10, RNA in situ); (embryonic stage 9, RNA in situ)
- CG5888: (embryonic stage 10, RNA in situ); (embryonic stage 9, RNA in situ)
- CG6345: (embryonic stage 10, RNA in situ); (embryonic stage 9, RNA in situ)
- CG6695: (embryonic stage 9, RNA in situ); (embryonic stage 10, RNA in situ)
- CG6937: (embryonic stage 10, RNA in situ); (embryonic stage 9, RNA in situ)
- CG7215: (embryonic stage 10, RNA in situ); (embryonic stage 9, RNA in situ)
- CG7271: (embryonic stage 9, RNA in situ); (embryonic stage 10, RNA in situ)
- CG8306: (embryonic stage 9, RNA in situ); (embryonic stage 10, RNA in situ)
- CG8478: (embryonic stage 10, RNA in situ); (embryonic stage 9, RNA in situ)
- CG8545: (embryonic stage 9, RNA in situ); (embryonic stage 10, RNA in situ)
- CG8745: (embryonic stage 9, RNA in situ); (embryonic stage 10, RNA in situ)
- CG8960: (embryonic stage 10, RNA in situ); (embryonic stage 9, RNA in situ)
- CG9346: (embryonic stage 9, RNA in situ); (embryonic stage 10, RNA in situ)
- CG9799: (embryonic stage 9, RNA in situ); (embryonic stage 10, RNA in situ)
- chk: (embryonic stage 9, RNA in situ); (embryonic stage 10, RNA in situ)
- clu: (embryonic stage 10, RNA in situ); (embryonic stage 9, RNA in situ)
- Coop: (embryonic stage 9, RNA in situ); (embryonic stage 10, RNA in situ)
- Cortactin: (embryonic stage 10, RNA in situ); (embryonic stage 9, RNA in situ)
- corto: (embryonic stage 10, RNA in situ); (embryonic stage 9, RNA in situ)
- Cpr: (embryonic stage 10, RNA in situ); (embryonic stage 9, RNA in situ)
- Cpsf73 (Cleavage and polyadenylation specificity factor 73): (embryonic stage 10, RNA in situ); (embryonic stage 9, RNA in situ)
- CrebA: (embryonic stage 9, RNA in situ); (embryonic stage 10, RNA in situ)
- ct: (embryonic stage 10, RNA in situ); (embryonic stage 9, RNA in situ)
- Cth: (embryonic stage 10, RNA in situ); (embryonic stage 9, RNA in situ)
- CtIP: (embryonic stage 9, RNA in situ); (embryonic stage 10, RNA in situ)
- ctp: (embryonic stage 9, RNA in situ); (embryonic stage 10, RNA in situ)
- Ctps: (embryonic stage 9, RNA in situ); (embryonic stage 10, RNA in situ)
- Cul3 (Cullin 3): (embryonic stage 9, RNA in situ); (embryonic stage 10, RNA in situ)
- CycE: (embryonic stage 10, RNA in situ); (embryonic stage 9, RNA in situ)
- Cys: (embryonic stage 9, RNA in situ); (embryonic stage 10, RNA in situ)
- Cyt-c1: (embryonic stage 10, RNA in situ); (embryonic stage 9, RNA in situ)
- D: (embryonic stage 9, RNA in situ); (embryonic stage 10, RNA in situ)
- dachs: (embryonic stage 10, RNA in situ); (embryonic stage 9, RNA in situ)
- dbo: (embryonic stage 9, RNA in situ); (embryonic stage 10, RNA in situ)
- Dcp-1: (embryonic stage 10, RNA in situ); (embryonic stage 9, RNA in situ)
- Delta: (embryonic stage 13, RNA in situ) PMID:2128477; (embryonic stage 10, RNA in situ) PMID:2128477; 12 more
- Diap1: (embryonic stage 9, RNA in situ); (embryonic stage 10, RNA in situ)
- Doc1: (embryonic stage 9, RNA in situ); (embryonic stage 10, RNA in situ)
- Doc2: (embryonic stage 10, RNA in situ); (embryonic stage 9, RNA in situ)
- Doc3: (embryonic stage 9, RNA in situ); (embryonic stage 10, RNA in situ)
- Dp1: (embryonic stage 10, RNA in situ); (embryonic stage 9, RNA in situ)
- Dph1: (embryonic stage 9, RNA in situ); (embryonic stage 10, RNA in situ)
- dpn (deadpan): (embryonic stage 10, RNA in situ); (embryonic stage 9, RNA in situ)
- Drat: (embryonic stage 10, RNA in situ); (embryonic stage 9, RNA in situ)
- drm (drumstick): (embryonic stage 10, RNA in situ); (embryonic stage 9, RNA in situ) PMID:22252491; 1 more
- e(y)3: (embryonic stage 10, RNA in situ); (embryonic stage 9, RNA in situ)
- E2f2: (embryonic stage 10, RNA in situ); (embryonic stage 9, RNA in situ)
- edl: (embryonic stage 9, RNA in situ); (embryonic stage 10, RNA in situ)
- Egfrap: (embryonic stage 9, RNA in situ); (embryonic stage 10, RNA in situ)
- egg: (embryonic stage 9, RNA in situ); (embryonic stage 10, RNA in situ)
- eIF2γ: (embryonic stage 9, RNA in situ); (embryonic stage 10, RNA in situ)
- eIF3g1: (embryonic stage 10, RNA in situ); (embryonic stage 9, RNA in situ)
- eIF3j: (embryonic stage 10, RNA in situ); (embryonic stage 9, RNA in situ)
- Elp3: (embryonic stage 9, RNA in situ); (embryonic stage 10, RNA in situ)
- emc: (embryonic stage 10, RNA in situ); (embryonic stage 10, RNA in situ) PMID:7956831; 1 more
- emei: (embryonic stage 10, RNA in situ); (embryonic stage 9, RNA in situ)
- en (engrailed): (embryonic stage 10, RNA in situ); (embryonic stage 9, RNA in situ)
- erm: (embryonic stage 10, RNA in situ); (embryonic stage 9, RNA in situ)
- exd: (embryonic stage 9, RNA in situ); (embryonic stage 10, RNA in situ)
- Fas1: (embryonic stage, immunohistochemistry) PMID:1638985
- Fas2: (embryonic stage, immunohistochemistry) PMID:1913818
- feo: (embryonic stage 10, RNA in situ); (embryonic stage 9, RNA in situ)
- fkh: (embryonic stage 9, RNA in situ); (embryonic stage 10, RNA in situ); 1 more
- flfl: (embryonic stage 10, RNA in situ); (embryonic stage 9, RNA in situ)
- fng: (embryonic stage 9, RNA in situ); (embryonic stage 10, RNA in situ)
- fok: (embryonic stage 10, RNA in situ); (embryonic stage 9, RNA in situ)
- ftz: (embryonic stage 10, RNA in situ); (embryonic stage 9, RNA in situ)
- GATAe: (embryonic stage 10, RNA in situ); (embryonic stage 9, RNA in situ)
- Gbs-70E: (embryonic stage 10, RNA in situ); (embryonic stage 9, RNA in situ)
- Gcn5: (embryonic stage 10, RNA in situ); (embryonic stage 9, RNA in situ)
- Gdi: (embryonic stage 9, RNA in situ); (embryonic stage 10, RNA in situ)
- geko: (embryonic stage 9, RNA in situ); (embryonic stage 10, RNA in situ)
- Gfat2: (embryonic stage 9, RNA in situ); (embryonic stage 10, RNA in situ)
- Gli: (embryonic stage 9, RNA in situ); (embryonic stage 10, RNA in situ)
- Glys: (embryonic stage 10, RNA in situ); (embryonic stage 9, RNA in situ)
- Got1: (embryonic stage 9, RNA in situ); (embryonic stage 10, RNA in situ)
- hb: (embryonic stage 10, RNA in situ); (embryonic stage 9, RNA in situ)
- Hpf1: (embryonic stage 9, RNA in situ); (embryonic stage 10, RNA in situ)
- Ibf2: (embryonic stage 9, RNA in situ); (embryonic stage 10, RNA in situ)
- ImpE1: (embryonic stage 10, RNA in situ); (embryonic stage 9, RNA in situ)
- ine: (embryonic stage 12, RNA in situ) PMID:8917579; (embryonic stage 9, RNA in situ) PMID:8917579; 9 more
- inv: (embryonic stage 13, RNA in situ) PMID:2892756
- Inx2: (embryonic stage 10, RNA in situ); (embryonic stage 9, RNA in situ)
- Ip259: (embryonic stage 9, RNA in situ); (embryonic stage 10, RNA in situ)
- janA: (embryonic stage 10, RNA in situ); (embryonic stage 9, RNA in situ)
- ken (ken and barbie): (embryonic stage 9, RNA in situ); (embryonic stage 10, RNA in situ)
- kmr: (embryonic stage 10, RNA in situ); (embryonic stage 9, RNA in situ)
- koi: (embryonic stage 9, RNA in situ); (embryonic stage 10, RNA in situ)
- l(1)sc: (embryonic stage 10, RNA in situ); (embryonic stage 9, RNA in situ)
- l(3)B9-3-53 (lethal (3) B9-3-53): (embryonic stage 13, in situ reporter) PMID:28305845; (embryonic stage 15, in situ reporter) PMID:28305845; 3 more
- l(3)neo38: (embryonic stage 10, RNA in situ); (embryonic stage 9, RNA in situ)
- La: (embryonic stage 9, RNA in situ); (embryonic stage 10, RNA in situ)
- Lac: (embryonic stage 9, RNA in situ); (embryonic stage 10, RNA in situ)
- lama: (embryonic stage 10, RNA in situ); (embryonic stage 9, RNA in situ)
- LamC: (embryonic stage 12, immunohistochemistry) PMID:7593280
- larp: (embryonic stage 9, RNA in situ); (embryonic stage 10, RNA in situ)
- Lime: (embryonic stage 9, RNA in situ); (embryonic stage 10, RNA in situ)
- lin (lines): (embryonic stage, RNA in situ) PMID:10837029
- link: (embryonic stage 9, RNA in situ); (embryonic stage 10, RNA in situ)
- Lmx1a: (embryonic stage 9, RNA in situ); (embryonic stage 10, RNA in situ)
- lqfR: (embryonic stage 10, RNA in situ); (embryonic stage 9, RNA in situ)
- mam: (gastrula stage, RNA in situ) PMID:8919747; (embryonic stage 14, immunohistochemistry) PMID:8725234; 2 more
- mav: (embryonic stage 9, RNA in situ) PMID:10906462; (embryonic stage 10, RNA in situ) PMID:10906462
- mEFG1: (embryonic stage 9, RNA in situ); (embryonic stage 10, RNA in situ)
- mew: (embryonic stage 10, RNA in situ); (embryonic stage 9, RNA in situ)
- mgl: (embryonic stage 10, RNA in situ); (embryonic stage 9, RNA in situ)
- miple2: (embryonic stage 9, RNA in situ); (embryonic stage 10, RNA in situ)
- Mipp1: (embryonic stage 9, RNA in situ); (embryonic stage 10, RNA in situ)
- Mkp3: (embryonic stage 10, RNA in situ); (embryonic stage 9, RNA in situ)
- mor: (embryonic stage 10, RNA in situ); (embryonic stage 9, RNA in situ)
- mRpL39: (embryonic stage 10, RNA in situ); (embryonic stage 9, RNA in situ)
- mRpL9: (embryonic stage 10, RNA in situ); (embryonic stage 9, RNA in situ)
- msk: (embryonic stage 10, RNA in situ); (embryonic stage 9, RNA in situ)
- Msr-110: (embryonic stage 11, RNA in situ) PMID:8562421
- mthl5 (methuselah-like 5): (embryonic stage 10, RNA in situ); (embryonic stage 9, RNA in situ)
- mys: (embryonic stage 9, RNA in situ); (embryonic stage 10, RNA in situ)
- Nap1: (embryonic stage 10, RNA in situ); (embryonic stage 9, RNA in situ)
- nclb: (embryonic stage 10, RNA in situ); (embryonic stage 9, RNA in situ)
- ND-39: (embryonic stage 10, RNA in situ); (embryonic stage 9, RNA in situ)
- ND-B14: (embryonic stage 9, RNA in situ); (embryonic stage 10, RNA in situ)
- Nek2: (embryonic stage 10, RNA in situ); (embryonic stage 9, RNA in situ)
- neo: (embryonic stage 9, RNA in situ); (embryonic stage 10, RNA in situ)
- nero: (embryonic stage 10, RNA in situ); (embryonic stage 9, RNA in situ)
- NHP2: (embryonic stage 10, RNA in situ); (embryonic stage 9, RNA in situ)
- Noa36: (embryonic stage 9, RNA in situ); (embryonic stage 10, RNA in situ)
- noc (no ocelli): (embryonic stage 9, RNA in situ); (embryonic stage 10, RNA in situ)
- Non3 (Novel nucleolar protein 3): (embryonic stage 9, RNA in situ); (embryonic stage 10, RNA in situ)
- nop5: (embryonic stage 10, RNA in situ); (embryonic stage 9, RNA in situ)
- Not1: (embryonic stage 10, RNA in situ); (embryonic stage 9, RNA in situ)
- Ns2: (embryonic stage 9, RNA in situ); (embryonic stage 10, RNA in situ)
- nst: (embryonic stage 10, RNA in situ); (embryonic stage 9, RNA in situ)
- nuf: (embryonic stage 10, RNA in situ); (embryonic stage 9, RNA in situ)
- oaf: (embryonic stage 10, RNA in situ); (embryonic stage 9, RNA in situ)
- Obp99a: (embryonic stage 10, RNA in situ); (embryonic stage 9, RNA in situ)
- Orc2 (Origin recognition complex subunit 2): (embryonic stage 10, RNA in situ); (embryonic stage 9, RNA in situ)
- Ost48: (embryonic stage 9, RNA in situ); (embryonic stage 10, RNA in situ)
- otp: (embryonic stage 7, RNA in situ) PMID:11784087; (embryonic stage 8, RNA in situ) PMID:11784087; 3 more
- path: (embryonic stage 10, RNA in situ); (embryonic stage 9, RNA in situ)
- Pcyt1: (embryonic stage 9, RNA in situ); (embryonic stage 10, RNA in situ)
- Pdcd4: (embryonic stage 9, RNA in situ); (embryonic stage 10, RNA in situ)
- pdgy: (embryonic stage 10, RNA in situ); (embryonic stage 9, RNA in situ)
- peng: (embryonic stage 9, RNA in situ); (embryonic stage 10, RNA in situ)
- Pepck1: (embryonic stage 10, RNA in situ); (embryonic stage 9, RNA in situ)
- Pepck2: (embryonic stage 10, RNA in situ); (embryonic stage 9, RNA in situ)
- Poc1: (embryonic stage 10, RNA in situ); (embryonic stage 9, RNA in situ)
- pod1: (embryonic stage 10, RNA in situ); (embryonic stage 9, RNA in situ)
- Polr2E: (embryonic stage 10, RNA in situ); (embryonic stage 9, RNA in situ)
- pont: (embryonic stage 9, RNA in situ); (embryonic stage 10, RNA in situ)
- Pop2: (embryonic stage 9, RNA in situ); (embryonic stage 10, RNA in situ)
- porin: (embryonic stage 9, RNA in situ); (embryonic stage 10, RNA in situ)
- Prosalpha6: (embryonic stage 9, RNA in situ); (embryonic stage 10, RNA in situ)
- Prosbeta3: (embryonic stage 10, RNA in situ); (embryonic stage 9, RNA in situ)
- Prx5 (Peroxiredoxin 5): (embryonic stage 10, RNA in situ); (embryonic stage 9, RNA in situ)
- Prx6c: (embryonic stage 9, RNA in situ); (embryonic stage 10, RNA in situ)
- ps: (embryonic stage 9, RNA in situ); (embryonic stage 10, RNA in situ)
- Ptp4E: (embryonic stage 10, RNA in situ); (embryonic stage 9, RNA in situ)
- Pvf3: (embryonic stage 10, RNA in situ); (embryonic stage 9, RNA in situ)
- pyd: (embryonic stage 9, RNA in situ); (embryonic stage 10, RNA in situ)
- RanGAP: (embryonic stage 9, RNA in situ); (embryonic stage 10, RNA in situ)
- rau: (embryonic stage 9, RNA in situ); (embryonic stage 10, RNA in situ)
- Rbf: (embryonic stage 10, RNA in situ); (embryonic stage 9, RNA in situ)
- Rbf2: (embryonic stage 10, RNA in situ); (embryonic stage 9, RNA in situ)
- rdx: (embryonic stage 9, RNA in situ); (embryonic stage 10, RNA in situ)
- REG: (embryonic stage 9, RNA in situ); (embryonic stage 10, RNA in situ)
- rept: (embryonic stage 10, RNA in situ); (embryonic stage 9, RNA in situ)
- rho: (embryonic stage, in situ reporter) PMID:2110920
- rib: (embryonic stage 9, RNA in situ); (embryonic stage 10, RNA in situ)
- Rif1: (embryonic stage 10, RNA in situ); (embryonic stage 9, RNA in situ)
- rngo: (embryonic stage 9, RNA in situ); (embryonic stage 10, RNA in situ)
- RnpS1: (embryonic stage 9, RNA in situ); (embryonic stage 10, RNA in situ)
- row: (embryonic stage 9, RNA in situ); (embryonic stage 10, RNA in situ)
- RpL13A: (embryonic stage 9, RNA in situ); (embryonic stage 10, RNA in situ)
- rpr (reaper): (embryonic stage 9, RNA in situ); (embryonic stage 10, RNA in situ)
- RpS12: (embryonic stage 10, RNA in situ); (embryonic stage 9, RNA in situ)
- RtGEF: (embryonic stage 11, RNA in situ) PMID:9073073
- rump (rumpelstiltskin): (embryonic stage 10, RNA in situ); (embryonic stage 9, RNA in situ)
- run: (embryonic stage 9, RNA in situ); (embryonic stage 10, RNA in situ)
- sala: (embryonic stage 9, RNA in situ); (embryonic stage 10, RNA in situ)
- Sarm: (embryonic stage 10, RNA in situ); (embryonic stage 9, RNA in situ)
- Sce: (embryonic stage 9, RNA in situ); (embryonic stage 10, RNA in situ)
- SCOT: (embryonic stage 10, RNA in situ); (embryonic stage 9, RNA in situ)
- scra: (embryonic stage 9, RNA in situ); (embryonic stage 10, RNA in situ)
- Sec24CD: (embryonic stage 10, RNA in situ); (embryonic stage 9, RNA in situ)
- Sema5c (Semaphorin 5c): (embryonic stage 8, RNA in situ) PMID:11458392; (embryonic stage 9, RNA in situ); 1 more
- Septin2: (embryonic stage 10, RNA in situ); (embryonic stage 9, RNA in situ)
- Septin5: (embryonic stage 10, RNA in situ); (embryonic stage 9, RNA in situ)
- SERCA: (embryonic stage 10, RNA in situ); (embryonic stage 9, RNA in situ)
- Serinc (Serine incorporator): (embryonic stage 9, RNA in situ); (embryonic stage 10, RNA in situ)
- Sf3b2: (embryonic stage 10, RNA in situ); (embryonic stage 9, RNA in situ)
- Sf3b6: (embryonic stage 10, RNA in situ); (embryonic stage 9, RNA in situ)
- Shark: (embryonic stage, immunohistochemistry) PMID:7892198
- shg: (embryonic stage 10, RNA in situ); (embryonic stage 9, RNA in situ)
- Shrm: (embryonic stage 10, RNA in situ); (embryonic stage 9, RNA in situ)
- Sirup: (embryonic stage 9, RNA in situ); (embryonic stage 10, RNA in situ)
- SKIP: (embryonic stage 10, RNA in situ); (embryonic stage 9, RNA in situ)
- skl: (embryonic stage 9, RNA in situ); (embryonic stage 10, RNA in situ)
- Slbp: (embryonic stage 9, RNA in situ); (embryonic stage 10, RNA in situ)
- smo: (embryonic stage 10, RNA in situ); (embryonic stage 9, RNA in situ)
- sob: (embryonic stage 10, RNA in situ); (embryonic stage 9, RNA in situ)
- SRPK: (embryonic stage 10, RNA in situ); (embryonic stage 9, RNA in situ)
- Ssdp (Sequence-specific single-stranded DNA-binding protein): (embryonic stage 9, RNA in situ); (embryonic stage 10, RNA in situ)
- step: (embryonic stage 10, RNA in situ); (embryonic stage 9, RNA in situ)
- Su(H): (embryonic stage 9, RNA in situ); (embryonic stage 10, RNA in situ)
- su(Hw): (embryonic stage 10, RNA in situ); (embryonic stage 9, RNA in situ)
- Syb: (extended germ band stage, RNA in situ) PMID:8406010
- tara: (embryonic stage 10, RNA in situ); (embryonic stage 9, RNA in situ)
- TBPH (TAR DNA-binding protein-43 homolog): (embryonic stage 9, RNA in situ); (embryonic stage 10, RNA in situ)
- TER94: (embryonic stage 10, RNA in situ); (embryonic stage 9, RNA in situ)
- term: (embryonic stage 10, RNA in situ); (embryonic stage 9, RNA in situ)
- Tet: (embryonic stage 9, RNA in situ); (embryonic stage 10, RNA in situ)
- tex (tex): (embryonic stage 9, RNA in situ); (embryonic stage 10, RNA in situ)
- Tif-IA: (embryonic stage 9, RNA in situ); (embryonic stage 10, RNA in situ)
- tll: (embryonic stage 10, RNA in situ); (embryonic stage 9, RNA in situ)
- Tmhs: (embryonic stage 9, RNA in situ); (embryonic stage 10, RNA in situ)
- tmod: (embryonic stage 10, RNA in situ); (embryonic stage 9, RNA in situ)
- Tom20 (Translocase of outer membrane 20): (embryonic stage 10, RNA in situ); (embryonic stage 9, RNA in situ)
- Tom40: (embryonic stage 10, RNA in situ); (embryonic stage 9, RNA in situ)
- Trm7-32: (embryonic stage 9, RNA in situ); (embryonic stage 10, RNA in situ)
- Tsf2: (embryonic stage 10, RNA in situ); (embryonic stage 9, RNA in situ)
- Ttd14: (embryonic stage 9, RNA in situ); (embryonic stage 10, RNA in situ)
- twr: (embryonic stage 10, RNA in situ); (embryonic stage 9, RNA in situ)
- U3-55K: (embryonic stage 10, RNA in situ); (embryonic stage 9, RNA in situ)
- Unc-115a: (embryonic stage 10, RNA in situ); (embryonic stage 9, RNA in situ)
- und: (embryonic stage 9, RNA in situ); (embryonic stage 10, RNA in situ)
- vap: (embryonic stage 9, RNA in situ); (embryonic stage 10, RNA in situ)
- Vdup1: (embryonic stage 10, RNA in situ); (embryonic stage 9, RNA in situ)
- vri: (embryonic stage 13, RNA in situ) PMID:9258679; (embryonic stage 14, RNA in situ) PMID:9258679
- vtd: (embryonic stage 10, RNA in situ) PMID:10854781
- wake: (embryonic stage 9, RNA in situ); (embryonic stage 10, RNA in situ)
- wg: (embryonic stage 9, RNA in situ); (embryonic stage 10, RNA in situ)
- wls: (embryonic stage 10, RNA in situ); (embryonic stage 9, RNA in situ)
- wun: (embryonic stage, RNA in situ) PMID:8985246
- zf30C: (embryonic stage 10, RNA in situ); (embryonic stage 9, RNA in situ)
- zfh2: (embryonic stage 10, RNA in situ); (embryonic stage 9, RNA in situ)
- Zmynd8: (embryonic stage 10, RNA in situ); (embryonic stage 9, RNA in situ)

Structure: inclusive hindgut primordium
A(n) primordium that develops into some hindgut proper primordium and some Malpighian tubule primordium. It develops from some hindgut anlage.
Identifier: FBbt:00005523
Parent terms: is a developing embryonic structure; is a primordium; part of posterior ectoderm; part of amnioproctodeal invagination
